Organism: Caenorhabditis elegans
Source: WormEnrichr library Anatomic Associations WormBase 2018
Set type: genes associated with an anatomical structure

Genes (9):
- ace-1 (Acetylcholinesterase 1)
- ceh-20 (Homeobox protein ceh-20)
- daf-12 (Nuclear hormone receptor HR3;Nuclear hormone receptor family member daf-12)
- efn-2 (Ephrin RBD domain-containing protein)
- hlh-8 (Twist-related protein)
- lin-14 (Protein lin-14)
- mig-14 (Protein wntless homolog)
- mls-2 (Homeobox protein mls-2)
- unc-62 (Homeobox protein unc-62)

Gene list: M cell(WBbt:0004489)
